# bone destruction

Organism: Homo sapiens
Source: Enrichr library DisGeNET
Set type: genes associated with a disease
Resource: https://www.disgenet.org

Genes (82):
- VEGFA (vascular endothelial growth factor A)
- BTF3P11 (basic transcription factor 3 pseudogene 11)
- WNT3A (Wnt family member 3A)
- BSG (basigin (Ok blood group))
- NOD1 (nucleotide binding oligomerization domain containing 1)
- WIF1 (Wnt inhibitory factor 1)
- IL20 (interleukin 20)
- IL27 (interleukin 27)
- GLI2 (GLI family zinc finger 2)
- IL23A (interleukin 23 subunit alpha)
- HMGB1 (high mobility group box 1)
- SPP1 (secreted phosphoprotein 1)
- SH3BP2 (SH3 domain binding protein 2)
- NR2C2 (nuclear receptor subfamily 2 group C member 2)
- PTHLH (parathyroid hormone like hormone)
- CTSK (cathepsin K)
- TNFSF11 (TNF superfamily member 11)
- ABCC5 (ATP binding cassette subfamily C member 5)
- MIR146A (microRNA 146a)
- PTEN (phosphatase and tensin homolog)
- RUNX3 (RUNX family transcription factor 3)
- IL7 (interleukin 7)
- MT-CO2 (mitochondrially encoded cytochrome c oxidase II)
- CXCL12 (C-X-C motif chemokine ligand 12)
- MIR10B (microRNA 10b)
- RPS19 (ribosomal protein S19)
- HPSE (heparanase)
- IL21 (interleukin 21)
- NDRG2 (NDRG family member 2)
- TIMP1 (TIMP metallopeptidase inhibitor 1)
- MIP (major intrinsic protein of lens fiber)
- IL3 (interleukin 3)
- MMP9 (matrix metallopeptidase 9)
- IL6 (interleukin 6)
- CCL3 (C-C motif chemokine ligand 3)
- MAPK8 (mitogen-activated protein kinase 8)
- CRP (C-reactive protein)
- TYMP (thymidine phosphorylase)
- CLEC7A (C-type lectin domain containing 7A)
- ZBTB7A (zinc finger and BTB domain containing 7A)
- HDAC9 (histone deacetylase 9)
- CXCL10 (C-X-C motif chemokine ligand 10)
- ATL3 (atlastin GTPase 3)
- TNFSF10 (TNF superfamily member 10)
- IL17D (interleukin 17D)
- ANGPTL4 (angiopoietin like 4)
- GNE (glucosamine (UDP-N-acetyl)-2-epimerase/N-acetylmannosamine kinase)
- TNF (tumor necrosis factor)
- HLA-DRB1 (major histocompatibility complex, class II, DR beta 1)
- MMP14 (matrix metallopeptidase 14)
- ADAM8 (ADAM metallopeptidase domain 8)
- IL4 (interleukin 4)
- IL11 (interleukin 11)
- PPIA (peptidylprolyl isomerase A)
- IL17A (interleukin 17A)
- G3BP1 (G3BP stress granule assembly factor 1)
- IL17B (interleukin 17B)
- FOXP3 (forkhead box P3)
- NFKB1 (nuclear factor kappa B subunit 1)
- MAP3K7 (mitogen-activated protein kinase kinase kinase 7)
- STAT3 (signal transducer and activator of transcription 3)
- TNFRSF11B (TNF receptor superfamily member 11b)
- ACP5 (acid phosphatase 5, tartrate resistant)
- DCXR (dicarbonyl and L-xylulose reductase)
- CSK (C-terminal Src kinase)
- PECAM1 (platelet and endothelial cell adhesion molecule 1)
- CREBRF (CREB3 regulatory factor)
- PRDX2 (peroxiredoxin 2)
- BDNF (brain derived neurotrophic factor)
- HIF1A (hypoxia inducible factor 1 subunit alpha)
- MMP7 (matrix metallopeptidase 7)
- SOCS3 (suppressor of cytokine signaling 3)
- SEMA6A (semaphorin 6A)
- DNAJB7 (DnaJ heat shock protein family (Hsp40) member B7)
- TNFRSF11A (TNF receptor superfamily member 11a)
- CSF1 (colony stimulating factor 1)
- HDAC1 (histone deacetylase 1)
- SIRT6 (sirtuin 6)
- ITGB3 (integrin subunit beta 3)
- TNFRSF10A (TNF receptor superfamily member 10a)
- DKK1 (dickkopf Wnt signaling pathway inhibitor 1)
- MYDGF (myeloid derived growth factor)
